GO term: cerebellar granular layer structural organization
Species: Macaca mulatta
Database: Gene Ontology annotations
Description: The process that contributes to the act of creating the structural organization of the cerebellar granule layer. This process pertains to the physical shaping of a rudimentary structure. The granular layer is the innermost layer of the cerebellar cortex. This layer contains densely packed small neurons, mostly granule cells. Some Golgi cells are found at the outer border. Granule neurons send parallel fibers to the upper molecular layer, where they synapse with Purkinje cell dendrites. Mossy fibers from the pontine nuclei in the white matter synapse with granule cell axons, Golgi cell axons and unipolar brush interneuron axons at cerebellar glomeruli in the granule cell layer.
Identifier: GO:0021685
Synonyms: cerebellar granular layer structural organisation
Parent terms: is a anatomical structure arrangement; part of cerebellar granular layer morphogenesis; part of cerebellar cortex structural organization
Aspect: biological process
Evidence codes: IEA electronic annotation

Genes annotated directly (1):
- KIF14 (kinesin family member 14): involved in, IEA
